Drb sensitivity-inducing factor complex (DSIF)
Drosophila melanogaster, FlyBase gene groups

Identifier: FBgg0001728
Parent terms: subgroup of Transcription elongation factor complexes (TEFC)

Members (2):
- spt4 (spt4)
- Spt5 (Spt5)
